TAS2R41 (Homo sapiens): relations recorded in curated interaction databases

TAS2R41 interacts with ATP5F1B (IntAct/BioGRID) [PMID 28514442]; CBFB (IntAct/BioGRID) [PMID 26186194, 28514442]; CHMP4A (BioGRID) [PMID 33961781]; CHRAC1 (IntAct/BioGRID) [PMID 28514442]; DESI1 (IntAct/BioGRID) [PMID 32296183]; EFHD2 (BioGRID) [PMID 33961781]; FAHD2A (IntAct/BioGRID) [PMID 28514442]; GAMT (IntAct/BioGRID) [PMID 28514442, 33961781]; LASP1 (IntAct/BioGRID) [PMID 26186194, 28514442, 33961781]; MECR (IntAct/BioGRID) [PMID 28514442]; NIPSNAP3A (BioGRID) [PMID 26186194]; PAK1 (IntAct/BioGRID) [PMID 26186194, 28514442]; SCRN2 (IntAct/BioGRID) [PMID 26186194, 28514442]; SEPHS1 (BioGRID) [PMID 26186194]; SERPINB1 (IntAct/BioGRID) [PMID 28514442]; SNX3 (IntAct/BioGRID) [PMID 26186194, 28514442, 33961781]; SYAP1 (IntAct/BioGRID) [PMID 28514442, 33961781]; THUMPD1 (IntAct/BioGRID) [PMID 28514442, 33961781]; YKT6 (IntAct/BioGRID) [PMID 26186194, 28514442, 33961781].